maintenance of apical/basal cell polarity (GO:0035090)
Mus musculus, miEAA, GO Annotations indirect mature

microRNAs (4):
mmu-miR-466q, mmu-miR-329-3p, mmu-miR-1927, mmu-miR-362-3p
